Gene set: Port-Wine Stain
Species: Homo sapiens
Database: Harmonizome dataset DisGeNET Gene-Disease Associations
Link: https://www.disgenet.org/browser/0/1/0/C0235752
Set type: disease
Association: gene-disease associations curated from genetic association studies
Measurement: genetic association by data aggregation from genome-wide association and other genetic association studies

Genes (43):
PIK3CG, BAZ1B, GNAQ, LTBP2, KLHL7, RASA1, MIPEP, LIMK1, DVL3, KDR, FGFR1, BRAF, PIK3CB, MYOC, CLIP2, DVL1, ASXL1, TEK, GTF2IRD1, PIK3CD, ROR2, TSC2, ELN, TFAP2A, TBL2,
RAD51, WNT5A, KRAS, RHOBTB2, RFC2, VEGFA, FN1, GTF2I, IGF2, PIK3CA, RAF1, TSC1, KCNQ1, ASXL2, NXN, NEK9, CYP1B1, CDKN1C
